Organism: Bos taurus
Source: Gene Ontology annotations
Aspect: molecular function
Evidence codes: EXP inferred from experiment; IEA electronic annotation; ISS sequence or structural similarity

Genes annotated directly (2):
- CBR1 (carbonyl reductase 1): enables, ISS; IEA
- AKR1A1 (aldo-keto reductase family 1 member A1): enables, EXP PMID:31649033; IEA

GO term: S-nitrosoglutathione reductase (NADPH) activity
Catalysis of the reaction: H+ + NADPH + S-nitrosoglutathione = NADP+ + S-(hydroxysulfenamide)glutathione.
Identifier: GO:0160163
Parent terms: is a oxidoreductase activity, acting on the CH-OH group of donors, NAD or NADP as acceptor
